Gene set: Syndactyly type 1
Species: Homo sapiens
Database: Enrichr library Rare Diseases GeneRIF ARCHS4 Predictions
Set type: genes associated with a disease
Resource: https://www.ncbi.nlm.nih.gov/gene/about-generif

Genes (200):
MEGF8, HIP1, MRC2, EHD2, P3H3, RAI14, PTGIS, TJP1, FKBP9, COL8A1, ANTXR1, ABL1, PTPRG, SCARF2, TEAD3, MXRA5, HEG1, CRIM1, YAP1, ZNF532, SASH1, PALLD, ISLR, DDR2, ELN,
ATP2B4, NLGN2, ZCCHC24, SVEP1, CCN1, THY1, LOXL1, TMEM119, CEMIP, EVC, MXRA8, PTPRS, EXT1, PHLDB1, WWC2, LAMA2, JCAD, MMP2, TMTC1, LAMB2, MRGPRF, PRRX2, ADAMTS7, COLEC12, GREM1,
TAGLN, NID1, SH3PXD2A, CDON, PKD2, DCHS1, FZD7, SH3BP4, FZD2, GPR176, HTRA1, EFS, COL14A1, LTBP2, ADAMTS2, CPZ, CALD1, DOCK1, ADAM33, COL6A1, FRMD6, SPARC, ADGRL2, RBPMS, FERMT2,
PCDH18, COL6A2, COL1A1, SELENON, CREB3L1, PRRX1, LOXL2, PAMR1, FBXL7, TMEM47, KIF7, COL6A3, DENND2B, SMO, WNT5B, TNFRSF11B, ARHGEF17, LRP6, CKAP4, MYL9, FBLN5, ADGRA2, LRRN1, BOC, TRAM2,
SULF1, ITGBL1, PTPN13, PTK7, SEPTIN11, SLIT3, NOTCH3, LAMC1, SLC2A10, GAS6, SFRP1, SLC12A4, NFATC4, GPC1, RECK, KANK2, EMILIN1, MYH10, FSTL1, LOX, IGFBP6, LLGL1, LAMB1, ARHGEF40, COL10A1,
NYNRIN, MYLK, COL4A5, ASAP3, CLMP, FAT4, MXRA7, NEO1, COL12A1, PTPN14, TENM3, THBS2, ANGPTL2, RCOR2, CACHD1, DBN1, TEAD2, SSC5D, SERPINH1, CDH11, CCN2, SALL2, KIRREL1, COL5A2, SFRP4,
COL11A1, GLI2, LAMA4, MFGE8, TMEM98, TWIST2, VASN, FKBP10, FBN1, LRP1, PTPN21, GPX8, VCL, GAS1, LPAR1, PLPP3, FGFR1, MPDZ, PDGFRB, MKX, FBLN2, TIMP2, IRAG1, GPC4, SH3PXD2B,
CCDC80, TRIOBP, CTSK, PCOLCE, COL5A1, EFEMP2, CDH2, COL16A1, NXN, RCN3, VANGL2, CD248, SYDE1, TEAD1, NID2, LRIG1, PDGFRA, PARVA, CLIC4, PODN, EXTL3, LTBP1, PXDN, NAV2, COL1A2
